Eye Diseases, Hereditary
Homo sapiens, DisGeNET, all sources

UMLS: C0015398
Class: Disease or Syndrome

Score 0.3 or more (6):
- RPE65 (retinoid isomerohydrolase RPE65)
- LRP2 (LDL receptor related protein 2)
- RLBP1 (retinaldehyde binding protein 1)
- LRAT (lecithin retinol acyltransferase)
- PLK4 (polo like kinase 4)
- INPP5E (inositol polyphosphate-5-phosphatase E)

Score below 0.1, mostly text-mined (3):
- ERG (ETS transcription factor ERG)
- OPA1 (OPA1 mitochondrial dynamin like GTPase)
- RDH5 (retinol dehydrogenase 5)
